Transcription factor: ZFP92 (ZFP92 zinc finger protein)
Species: Homo sapiens
Database: ChEA3 tissue library, heart
Content: genes co-expressed with the factor in samples of this tissue

Co-expressed genes (300):
REP15, FTCDNL1, RP11-506K19.1, XXBAC-BPG181B23.6, ACOT6, BMS1P3, CCDC192, HCG27, TRDC, MIPEPP3, RP4-614O4.11, PPP1R42, SMIM2, RP11-403P17.5, GOLGA8M, RNASE2, RP11-204M4.2, RP11-213G2.1, OR8T1P, HCG22, RP11-697N18.3, AC009120.3, MT1DP, MUC22, BP-2171C21.2,
AC016582.2, C1QTNF9B, RP11-73B2.6, PKD1L3, PGBD4P3, RP11-69H7.2, RP5-937E21.8, PTCHD3P1, DEFB109D, NUP210P3, SPDYE18, LRCOL1, FAM238A, GJA9, RP11-403I13.4, RPS21P4, RNASE3, KRT13, AC090958.5, SNX18P26, RP11-84A14.6, UGT1A6, CTD-2285G11.1, RP11-382B18.5, XX-FW81066F1.2,
FAM25A, AP002884.2, TEX12, AC010731.4, RP11-50E11.2, DEFB109B, PPP1R2P1, OR5BK1P, PFN1P3, PRSS51, POLDIP2, RP11-262H14.11, NUPR2, ZNF705A, VPS11, RP11-343C2.9, ACSM4, RP11-1221G12.2, SAA2-SAA4, HSFY2, LY6D, BMS1P21, FAM187B2P, SIGLEC22P, F11,
C4BPA, RP3-511B24.5, CCDC196, CYP4F2, CD48, CTD-2547E10.6, KRT6A, RPL23AP34, RP11-106M3.2, AC144568.4, AC010642.2, CCDC179, TMED6, RP11-885B4.2, FAM3D, INHCAP, RP11-475I24.9, NR2E3, KRT6C, ALDH3B2, HLA-J, TMEM238L, LGALS17A, SAA4, RP11-104G3.2,
RNF186, AGAP10P, AKR1C8, RP11-17M15.2, DRC11L, CTC-295J13.3, ULK4P2, OR6U2P, GCSHP3, FAM91A3P, GLUD1P2, KRTAP5-2, TP53TG3, OR2A1, DPPA2P4, GPR79P, MGAM2, RP11-23J9.6, RP4-803A2.2, AC000095.12, AP005242.1, AC007389.1, RPL23AP1, MISFA, ST3GAL1P1,
RP11-343C2.7, RPL23AP87, FAM25BP, DMBT1, CALHM6, IL36RN, TAT, TEX21P, TP53TG3D, CH17-385C13.2, MEI4, RP3-465N24.5, TMEM61, RBBP4P2, RP11-131M6.1, KRT4, ERICH6, RP11-55J15.2, MUC5B, SRD5A2, CT62, PARP4P3, RP11-6L6.2, OR52H2P, RP11-1036E20.7,
DPYS, AC018735.1, SFTA3, WEE2, SLC25A24P1, SMURF2P1, ACSM5P1, RP11-495P10.10, CDR1, RP11-346J10.2, BMS1P22, RP11-690I21.3, TRGV2, C3orf85, MRPL35P3, RP11-274B21.13, RAB44, RP11-403I13.9, ACMSD, LINC00674, HMGB1P35, RP11-369J21.13, SEPTIN14P19, CTD-2313N18.7, RP11-15B24.3,
SCEL, KRT5, OFD1P6Y, IGKJ2, TRIM26BP, TRGV1, HCAR2, PDZK1P1, RPSAP41, RP11-211N8.3, ENPP7P4, PFN1P6, RP11-392E22.5, KRT6B, RAET1G, AGAP13P, PDE4DIPP4, SPTLC1P1, EEF1DP2, AC010547.9, RP11-407P15.1, CH17-478G19.2, ZBTB45P1, ATE1OSP, SUGT1P1,
SCGB1A1, PFN1P4, AC004381.8, ESRRAP2, ANKRD18DP, PLGLB2, PINK1, ENDOU, LRTM3, ULK4P1, MKRN3, H2BP1, SYNJ2BP-COX16, AC005779.2, HNRNPA1P7, RP11-353N4.5, ZP3RP, GHRL, RP3-391O22.3, RP11-402G3.5, RPS4XP16, CTD-2649C14.1, RP11-295P9.13, OR4N2, ANTXRL,
FBXW10B, RP11-145E5.5, AC018804.6, HNRNPCP2, PRYP3, RP13-33H18.1, AC130709.1, RP11-553K23.2, RP11-111F5.5, PTP4A1P6, RP3-369A17.2, YTHDF3, PPP1R2P10, CYP4A26P, CYP2G1P, DFFBP1, GS1-259H13.13, AQP2, ZBTB32, RP11-848P1.9, RASA4DP, RP13-210D15.4, CTC-459F4.6, RP11-141C7.5, CPO,
RP11-508N22.9, SUGT1P3, LILRA3, BMS1P7, CFAP99, AC007283.4, C20orf204, ENO4, ADAD2, TSGA13, ATP13A5, RP11-848G14.2, OR7E126P, AC131097.4, RP11-795F19.5, RP11-141C7.2, TPBGL, UGT2B10, ACKR5, ADAM20P1, HNRNPCP3, BMS1P12, CEP164P1, AC138028.1, HSD17B13,
ANKRD20A11P, LYPD8, NOL12, HMGN2P27, RP11-134G8.6, ERLEC1P1, ZNF839P1, TRGV5, RP1-302G2.5, SAA2, ULK4P3, C3orf86P, SPINK7, MS4A15, RP11-1223D19.2, ZNF883, NCOR1P1, CTD-2207L17.1, RP11-551L14.8, GS1-114I9.3, BPI, OR2A42, CDIPTOSP, RP11-574E24.3, AC243587.1
